glutamate binding
Bos taurus, Gene Ontology annotations

Binding to glutamate, the anion of 2-aminopentanedioic acid.

Identifier: GO:0016595
Synonyms: glutamic acid binding
Parent terms: is a amino acid binding; is a carboxylic acid binding
Aspect: molecular function
Evidence codes: IEA electronic annotation

Genes annotated directly (2):
- GRIN1 (glutamate ionotropic receptor NMDA type subunit 1): enables, IEA
- SLC1A3 (solute carrier family 1 member 3): enables, IEA
